2',3'-cyclic GMP-AMP binding
Drosophila melanogaster, Gene Ontology annotations

Binding to 2',3' cyclic GMP-AMP (cGAMP) nucleotide, a cyclic purine dinucleotide that consists of AMP and GMP units cyclized via 2',5' and 3',5' linkages.

Identifier: GO:0061507
Synonyms: 2',3' cGAMP binding; 2',3' cyclic GAMP binding; 2',3'-cGAMP binding; 2',3'-cyclic GAMP binding; 2',5-3',5'-cyclic GMP-AMP binding; c[G(2',5')pA(3',5')p] binding
Parent terms: is a adenyl ribonucleotide binding; is a guanyl ribonucleotide binding; is a anion binding; is a cyclic GMP-AMP binding
Aspect: molecular function
Evidence codes: IBA biological aspect of ancestor; IDA direct assay

Genes annotated directly (1):
- Sting (sting): enables, IDA (part of defense response to virus; directly positively regulates DNA-binding transcription factor activity, RNA polymerase II-specific) PMID:33262294; IBA
